# FOXC1 (forkhead box C1)

Organism: Homo sapiens
Source: TFLink, small- and large-scale evidence

Targets (68):
- ABCA13 (ATP binding cassette subfamily A member 13)
- ABCG1 (ATP binding cassette subfamily G member 1)
- AFG2B (AAA ATPase AFG2B)
- ANKS3 (ankyrin repeat and sterile alpha motif domain containing 3)
- AOAH (acyloxyacyl hydrolase)
- ASH2L (ASH2 like, histone lysine methyltransferase complex subunit)
- ATXN2 (ataxin 2)
- B4GALT3 (beta-1,4-galactosyltransferase 3)
- BOC (BOC cell adhesion associated, oncogene regulated)
- CALN1 (calneuron 1)
- CCRL2 (C-C motif chemokine receptor like 2)
- CENPP (centromere protein P)
- CHD2 (chromodomain helicase DNA binding protein 2)
- CLDN7 (claudin 7)
- CPLANE1 (ciliogenesis and planar polarity effector complex subunit 1)
- CRYBG2 (crystallin beta-gamma domain containing 2)
- CSF2RB (colony stimulating factor 2 receptor subunit beta)
- DCP2 (decapping mRNA 2)
- ECE2 (endothelin converting enzyme 2)
- EEF1AKMT4 (EEF1A lysine methyltransferase 4)
- EEF1AKMT4-ECE2 (EEF1AKMT4-ECE2 readthrough)
- EFTUD2 (elongation factor Tu GTP binding domain containing 2)
- FABP5 (fatty acid binding protein 5)
- FGF19 (fibroblast growth factor 19)
- FNDC3B (fibronectin type III domain containing 3B)
- FOXO1 (forkhead box O1)
- FOXP2 (forkhead box P2)
- HSPG2 (heparan sulfate proteoglycan 2)
- IL4R (interleukin 4 receptor)
- ITGB2 (integrin subunit beta 2)
- IVD (isovaleryl-CoA dehydrogenase)
- KRT27 (keratin 27)
- LRP1 (LDL receptor related protein 1)
- LTBP3 (latent transforming growth factor beta binding protein 3)
- MARCKS (myristoylated alanine rich protein kinase C substrate)
- MIIP (migration and invasion inhibitory protein)
- NCOA7 (nuclear receptor coactivator 7)
- NCOR2 (nuclear receptor corepressor 2)
- NOL8 (nucleolar protein 8)
- NTRK2 (neurotrophic receptor tyrosine kinase 2)
- NUP214 (nucleoporin 214)
- OGFOD3 (2-oxoglutarate and iron dependent oxygenase domain containing 3)
- PCYOX1 (prenylcysteine oxidase 1)
- PFN3 (profilin 3)
- PLD2 (phospholipase D2)
- PNLIPRP1 (pancreatic lipase related protein 1)
- PPP1R3F (protein phosphatase 1 regulatory subunit 3F)
- PSMA4 (proteasome 20S subunit alpha 4)
- PTH1R (parathyroid hormone 1 receptor)
- RHBDF1 (rhomboid 5 homolog 1)
- RPS18 (ribosomal protein S18)
- RPTOR (regulatory associated protein of MTOR complex 1)
- SEH1L (SEH1 like nucleoporin)
- SHANK2 (SH3 and multiple ankyrin repeat domains 2)
- SLC17A8 (solute carrier family 17 member 8)
- SMG6 (SMG6 nonsense mediated mRNA decay factor)
- STEAP2 (STEAP2 metalloreductase)
- TMTC2 (transmembrane O-mannosyltransferase targeting cadherins 2)
- TNFSF15 (TNF superfamily member 15)
- TTR (transthyretin)
- TUBA1A (tubulin alpha 1a)
- TUBA1C (tubulin alpha 1c)
- UBXN8 (UBX domain protein 8)
- VILL (villin like)
- VPS52 (VPS52 subunit of GARP complex)
- XPNPEP1 (X-prolyl aminopeptidase 1)
- ZNF638 (zinc finger protein 638)
- ZYX (zyxin)
